# Myelo-monocytic progenitor cell, Bone marrow

Organism: Mus musculus
Source: CellMarker 2.0
Tissue: Bone marrow
Condition: normal

Marker genes (3):
- Prtn3 (proteinase 3): experiment (PMID 32203468)
- Lyz2 (lysozyme 2): experiment (PMID 32203468)
- Ly6c2 (lymphocyte antigen 6 family memberC2): experiment (PMID 32203468)

Papers: DNA methylation disruption reshapes the hematopoietic differentiation landscape. Nature genetics 2020 (PMID 32203468)
